in-situ-nick-end-labeling
Homo sapiens, Harmonizome dataset Phosphosite Textmining Biological Term Annotations

Set type: biological term
Association: protein-biological term associations by occurrence of biological term in abstracts of publications describing phosphosite on protein
Measurement: association by text-mining

Genes (62):
- AKT1 (AKT serine/threonine kinase 1)
- ATF2 (activating transcription factor 2)
- ATM (ATM serine/threonine kinase)
- BAD (BCL2 associated agonist of cell death)
- BCL2 (BCL2 apoptosis regulator)
- CAMK2A (calcium/calmodulin dependent protein kinase II alpha)
- CAMK2B (calcium/calmodulin dependent protein kinase II beta)
- CDC25C (cell division cycle 25C)
- CDK1 (cyclin dependent kinase 1)
- CHEK1 (checkpoint kinase 1)
- CHEK2 (checkpoint kinase 2)
- CREB1 (cAMP responsive element binding protein 1)
- CRYAB (crystallin alpha B)
- DYNLL1 (dynein light chain LC8-type 1)
- DYRK2 (dual specificity tyrosine phosphorylation regulated kinase 2)
- ERBB2 (erb-b2 receptor tyrosine kinase 2)
- FOXO1 (forkhead box O1)
- FOXO3 (forkhead box O3)
- FOXO4 (forkhead box O4)
- GSK3A (glycogen synthase kinase 3 alpha)
- GSK3B (glycogen synthase kinase 3 beta)
- H2AX (H2A.X variant histone)
- HTT (huntingtin)
- JUN (Jun proto-oncogene, AP-1 transcription factor subunit)
- MAP2K4 (mitogen-activated protein kinase kinase 4)
- MAPK1 (mitogen-activated protein kinase 1)
- MAPK14 (mitogen-activated protein kinase 14)
- MAPK3 (mitogen-activated protein kinase 3)
- MAPK8 (mitogen-activated protein kinase 8)
- MAPK9 (mitogen-activated protein kinase 9)
- MAPT (microtubule associated protein tau)
- MDM2 (MDM2 proto-oncogene)
- MTOR (mechanistic target of rapamycin kinase)
- NBN (nibrin)
- NFKB2 (nuclear factor kappa B subunit 2)
- NME3 (NME/NM23 nucleoside diphosphate kinase 3)
- NOS3 (nitric oxide synthase 3)
- NTRK1 (neurotrophic receptor tyrosine kinase 1)
- PDPK1 (3-phosphoinositide dependent protein kinase 1)
- PLCB3 (phospholipase C beta 3)
- PPP2CA (protein phosphatase 2 catalytic subunit alpha)
- PRKAA1 (protein kinase AMP-activated catalytic subunit alpha 1)
- PRKCD (protein kinase C delta)
- PTK2 (protein tyrosine kinase 2)
- RAF1 (Raf-1 proto-oncogene, serine/threonine kinase)
- RELA (RELA proto-oncogene, NF-kB subunit)
- RET (ret proto-oncogene)
- RHO (rhodopsin)
- RPS6KA1 (ribosomal protein S6 kinase A1)
- RPS6KB1 (ribosomal protein S6 kinase B1)
- SHC1 (SHC adaptor protein 1)
- SRC (SRC proto-oncogene, non-receptor tyrosine kinase)
- STAT1 (signal transducer and activator of transcription 1)
- STAT3 (signal transducer and activator of transcription 3)
- TERF1 (telomeric repeat binding factor 1)
- TGFBR3 (transforming growth factor beta receptor 3)
- THOC5 (THO complex subunit 5)
- TP53 (tumor protein p53)
- TP63 (tumor protein p63)
- VIM (vimentin)
- XIAP (X-linked inhibitor of apoptosis)
- ZC3HC1 (zinc finger C3HC-type containing 1)
